Organism: Caenorhabditis elegans
Source: Alliance of Genome Resources disease annotations
Evidence codes: IEA electronic annotation; IMP mutant phenotype

Associated genes (1):
- par-4 (Serine/threonine-protein kinase par-4): implicated, IMP (it57) PMID:21276723; IMP (it47) PMID:21276723 | implicated via orthology, IEA based on STK11 (Hsa), Stk11 (Mmu)

Disease: Peutz-Jeghers syndrome
An intestinal disease characterized by melanocytic macules of the lips, buccal mucosa, and digits; multiple gastrointestinal hamartomatous polyps; and an increased risk of various neoplasms that has material basis in heterozygous mutation in the serine/threonine kinase STK11 gene on chromosome 19p13.
Identifier: DOID:3852
Synonyms: periorificial lentiginosis syndrome; Peutz Jegher's syndrome; Peutz Jeghers polyp; Peutz Jeghers Polyposis; Peutz-Jegher syndrome; PJS
Parent terms: is a intestinal disease; is a Cronkhite-Canada syndrome; is a Lentigo; is a Hereditary Neoplastic Syndromes
